Organism: Homo sapiens
Source: Enrichr library MAGMA Drugs and Diseases
Set type: genes mapped to variants associated with a trait
Resource: https://github.com/nybell/drugsets/tree/main/DATA/GENESETS

Genes (14):
DDB1, IKZF1, KRAS, RBX1, FGF2, VEGFA, VEGFC, TNFSF11, CUL4A, ABCB1, CRBN, TNF, VEGFB, CTNNB1

Set: Lenalidomide
